Organism: Mus musculus
Source: DIANA-TarBase v9

Targets supported by HITS-CLIP (34):
Phip Helb Atxn3 Styxl2 Me1 Usp31 Cd36 Cbfb Vim Ubfd1 Zdhhc20 Scube2 Ell2 Qser1 Pum2 Rreb1 Psmd11 Rad21 Pip4p2 Nr3c1 Tut4 Kctd12 Snap23 Tns3 Rab10
Skil Xpo7 Pan3 Ireb2 Gsk3b Setd5 Hipk1 Vps11 Lmnb2

Targets supported by qCLASH (1):
- Rpl4 (ribosomal protein L4)

microRNA: mmu-miR-98-3p
